Organism: Homo sapiens
Source: ChEA3 tissue library, ovary
Content: genes co-expressed with the factor in samples of this tissue

Co-expressed genes (300):
IFITM3, IFI27, PSME2, IFITM1, B2M, C6orf62, PLSCR1, UBE2L6, PSME1, GLUL, TMPRSS3, HLA-DMA, RAP2B, DNALI1, IFIT3, DAZAP2, SP110, IFI30, NPC2, LAP3, TMEM59, GBP2, SGPL1, RNASE1, CD74,
PSMB9, SLC39A11, MX1, ELF3, PSENEN, HCST, BROX, CASP1, ATP6V1F, IFITM2, ING3, DAD1, B3GNT7, CD69, MAPK1IP1L, PARD6B, DHRS3, YPEL5, HMGCL, MAP3K8, SSR4, TMEM139, RP11-544M22.13, PIGT, TMEM254,
CNDP2, TOB1, USP4, SMIM22, ABHD16A, FBXO6, BST2, KLF10, FOLR1, DCP1A, ENPP5, UCP2, SUSD6, GALM, BLNK, S100A11, FRMD4B, VAMP8, CXADR, LGALS3BP, SLPI, LAPTM4A, IFIT2, CIMAP3, OST4,
NDUFB2, NMI, HLA-E, IRF1, OAS1, NCOA7, PSMB8, SOX4, PARP9, DOK5, OASL, SERPING1, RAB3D, AGR3, STMP1, CYSTM1, CFI, MPZL2, HEXA, EFNA1, SELENOK, CFAP126, IL1RN, CCL20, TSTD1,
PSME2P2, GLOD5, TMEM35B, COX6A1, MORN5, SERF2, OSCP1, RP11-288E14.2, CCL4L2, GSTK1, C1orf162, MPZL3, ATP6V1G1, TMEM219, PLEK, ECH1, FAAH2, ARL6IP5, RGS1, ERP27, PLAUR, BBOX1, DPY30, ARID5B, RP11-16E23.4,
EAPP, LNX1, TECR, CHP1, SLC29A3, GPR183, MGST2, SELENBP1, ZBTB43, IQCK, NME5, GPNMB, MTPAP, SLC25A3P1, CFAP90, ARLN, AP1M2, CUTA, SPCS2, FMC1, LAMP2, SERINC5, TSPYL1, C2orf68, VWA5A,
CD9, RP11-468E2.4, TMED4, PRDX2, TPI1, TMEM265, DPAGT1, MIDEAS, PLAAT4, ATP6V0B, NBDY, HLA-DQB1, ISG20, RFXANK, FCER1G, RRAGB, TMEM179B, HLA-DPB1, TMBIM6, H3-3B, KIAA0040, FAM76A, NGDN, UQCR10, HMGN2P4,
KLK8, TRAF3IP2, SPCS1, TMBIM4, TPPP3, CFAP276, SAT1, TMEM50B, HTR3A, MAGEH1, PAN3, USP18, PER2, CTSS, SMPDL3B, ZNF165, CAPSL, LY86, NDUFC1, NUDT19, C10orf95, LMBRD1, SELENOW, IFNAR1, HLA-DRA,
OAS2, SPCS2P4, ZDHHC4, SAMSN1, IFI44, C11orf52, CD83, BCAP31, COQ10B, CTSB, CDR2L, PHACTR1, UBC, COMMD1, SLC31A2, IRF6, MT1F, SDHD, C5AR1, ALDH6A1, ERG28, CCL3, ARFGAP2, SMU1, CLU,
USP2, BCL10, CLDN7, PACRG, TAPBP, LAMTOR2, PRDX5, NAMPTP1, CDH1, CYB5R1, PLAAT2, SLC44A4, PSMB5, LY6E, CD82, RP11-288G3.3, C1orf210, DAAM1, FTLP17, SKP1, RP11-1035H13.3, EDEM2, AD000671.6, CCL4, UBXN10,
SCP2, HBP1, IFIT1, ARF6, GIMAP4, RP11-320P11.1, CCL3L3, OSER1, RAMAC, TRAFD1, SEC22B, ELF1, POLR2I, GBP1, YIPF3, RSAD2, CNOT4, ACVR2A, DAPP1, RP11-500M8.7, RNASEK-C17orf49, MTFR1L, TMEM60, HLA-DRB1, FTL,
TMPRSS4, CCL2, CXCL8, S1PR2, ABI1, CXCL17, RAB8A, RP11-467J12.4, MAGED2, ZNF331, TCN2, PNOC, ATP6AP2, GZMK, ST7, RP11-762I7.5, VAMP5, RNF114, SCNM1, PLPP5, TEKT1, MS4A4A, APOBEC3A, AIF1, GABARAP

Transcription factor: IRF9 (interferon regulatory factor 9)
